cell cycle G1/S phase transition
Sus scrofa, Gene Ontology annotations

The cell cycle process by which a cell in G1 phase commits to S phase.

Identifier: GO:0044843
Parent terms: is a cell cycle phase transition
Child terms with annotated genes: G1/S transition of mitotic cell cycle (38)
Aspect: biological process
Evidence codes: IEA electronic annotation

Genes annotated directly (3):
- MAP3K11 (mitogen-activated protein kinase kinase kinase 11): involved in, IEA
- HINFP (histone H4 transcription factor): involved in, IEA
- NPAT (nuclear protein, coactivator of histone transcription): involved in, IEA

Further genes annotated to more specific terms (37):
- RCC1 (regulator of chromosome condensation 1)
- GPR132 (G protein-coupled receptor 132)
- CCND3 (cyclin D3)
- PIM2 (Pim-2 proto-oncogene, serine/threonine kinase)
- CCNE2 (cyclin E2)
- LOC110259300
- SPDYA (speedy/RINGO cell cycle regulator family member A)
- PLK3 (polo like kinase 3)
- CCNB3 (cyclin B3)
- E2F3 (E2F transcription factor 3)
- PHF8 (PHD finger protein 8)
- CCNE1 (cyclin E1)
- CCNJL (cyclin J like)
- ACVR1B (activin A receptor type 1B)
- PPP6C (protein phosphatase 6 catalytic subunit)
- USP37 (ubiquitin specific peptidase 37)
- CCNF (cyclin F)
- CCNG2 (cyclin G2)
- CDK4 (cyclin dependent kinase 4)
- CCND2 (cyclin D2)
- CCNP (cyclin P)
- F1RTE2
- LATS1 (large tumor suppressor kinase 1)
- RGS22 (regulator of G protein signaling 22)
- SKP2 (S-phase kinase associated protein 2)
- MYC (MYC proto-oncogene, bHLH transcription factor)
- F1RJV0
- LATS2 (large tumor suppressor kinase 2)
- CDK1 (cyclin dependent kinase 1)
- CCNI (cyclin I)
- CCNO (cyclin O)
- TRIM71 (tripartite motif containing 71)
- RPS6KB1 (ribosomal protein S6 kinase B1)
- CCND1 (cyclin D1)
- CACUL1 (CDK2 associated cullin domain 1)
- CCNA1 (cyclin A1)
- POLE (DNA polymerase epsilon, catalytic subunit)
